Organism: Schizosaccharomyces pombe
Source: Gene Ontology annotations
Aspect: biological process
Evidence codes: IBA biological aspect of ancestor; IDA direct assay; ISO sequence orthology; NAS non-traceable author statement

Genes annotated directly (6):
- ape2 (aminopeptidase Ape2): involved in, NAS
- atg4 (Atg8 deconjugator Atg4): involved in, IBA
- krp1 (kexin): involved in, IDA PMID:10931354; IDA PMID:9388669; IDA PMID:9418887; IBA
- rbd1 (rhomboid protease): involved in, IBA
- rbd3 (mitochondrial rhomboid family peptidase Rbd3): involved in, IBA
- ulp1 (SUMO deconjugating enzyme Ulp1): involved in, IDA PMID:11884512; IDA PMID:24818994

Genes annotated directly: involved in, ISO (6):
fma2, dpp1, fma1, sec11, SPOM_SPAC823.09C, dpp2

Further genes annotated to more specific terms (17):
atp23, cpy1, icp55, iph1, isp6, mas2, mmp1, mmp2, oct1, psd1, psd2, psd3, psp3, qcr1, rce1, ste24, yta12

GO term: protein processing
Any protein maturation process achieved by the cleavage of a peptide bond or bonds within a protein. Protein maturation is the process leading to the attainment of the full functional capacity of a protein.
Identifier: GO:0016485
Synonyms: protein maturation by peptide bond cleavage; protein maturation by peptide bond hydrolysis
Parent terms: is a proteolysis; is a protein maturation
Child terms with annotated genes: protein autoprocessing (3); zymogen activation (3); mitochondrial protein processing (10); CAAX-box protein processing (2)
